Organism: Homo sapiens
Source: miEAA, NPInter mature

microRNAs (125):
- hsa-miR-3074-3p
- hsa-miR-3168
- hsa-miR-145-3p
- hsa-miR-369-3p
- hsa-miR-934
- hsa-miR-520e-3p
- hsa-miR-199b-3p
- hsa-miR-516b-3p
- hsa-miR-9-3p
- hsa-miR-2113
- hsa-miR-200a-3p
- hsa-miR-181d-5p
- hsa-miR-548h-5p
- hsa-miR-4262
- hsa-miR-19b-1-5p
- hsa-miR-130b-3p
- hsa-miR-300
- hsa-miR-183-3p
- hsa-miR-136-3p
- hsa-miR-624-3p
- hsa-miR-655-3p
- hsa-miR-539-5p
- hsa-miR-23a-3p
- hsa-miR-450b-3p
- hsa-miR-374b-3p
- hsa-miR-507
- hsa-miR-589-3p
- hsa-miR-19b-2-5p
- hsa-miR-99a-3p
- hsa-miR-33a-3p
- hsa-miR-181c-3p
- hsa-miR-512-3p
- hsa-miR-660-5p
- hsa-miR-769-3p
- hsa-miR-548b-3p
- hsa-miR-372-3p
- hsa-miR-192-3p
- hsa-miR-595
- hsa-miR-938
- hsa-miR-570-3p
- hsa-miR-1293
- hsa-miR-18a-3p
- hsa-miR-2054
- hsa-miR-1253
- hsa-miR-3666
- hsa-miR-520f-3p
- hsa-miR-515-3p
- hsa-miR-302b-3p
- hsa-miR-664a-3p
- hsa-miR-199a-3p
- hsa-miR-4291
- hsa-miR-520c-3p
- hsa-miR-200c-3p
- hsa-miR-2114-3p
- hsa-miR-1912-3p
- hsa-miR-552-3p
- hsa-miR-5195-3p
- hsa-miR-374a-3p
- hsa-miR-3152-3p
- hsa-miR-302a-3p
- hsa-miR-625-3p
- hsa-miR-411-3p
- hsa-miR-485-3p
- hsa-miR-4277
- hsa-miR-548p
- hsa-miR-4295
- hsa-miR-26a-1-3p
- hsa-miR-302e
- hsa-miR-520a-3p
- hsa-miR-15b-3p
- hsa-miR-203a-3p
- hsa-miR-582-3p
- hsa-miR-3123
- hsa-miR-499a-3p
- hsa-miR-454-3p
- hsa-miR-99b-3p
- hsa-miR-155-3p
- hsa-miR-186-3p
- hsa-miR-623
- hsa-miR-301a-3p
- hsa-miR-3136-5p
- hsa-miR-23b-3p
- hsa-miR-493-3p
- hsa-miR-495-3p
- hsa-miR-301b-3p
- hsa-miR-302c-3p
- hsa-miR-181a-3p
- hsa-miR-200b-3p
- hsa-miR-22-3p
- hsa-miR-103b
- hsa-miR-26a-2-3p
- hsa-miR-96-3p
- hsa-miR-148b-3p
- hsa-miR-545-3p
- hsa-miR-3143
- hsa-miR-188-3p
- hsa-miR-548q
- hsa-miR-4307
- hsa-miR-519e-3p
- hsa-miR-520b-3p
- hsa-miR-302d-3p
- hsa-miR-561-3p
- hsa-miR-557
- hsa-miR-148a-3p
- hsa-miR-4276
- hsa-miR-569
- hsa-miR-379-3p
- hsa-miR-373-3p
- hsa-miR-759
- hsa-miR-1265
- hsa-miR-3185
- hsa-miR-4735-3p
- hsa-miR-643
- hsa-miR-130a-3p
- hsa-miR-670-3p
- hsa-miR-3133
- hsa-miR-4263
- hsa-miR-4254
- hsa-miR-181b-5p
- hsa-miR-608
- hsa-miR-548j-5p
- hsa-miR-381-3p
- hsa-miR-520d-3p
- hsa-miR-18b-3p
- hsa-miR-7-2-3p

microRNA set: TRIM2
